GO Biological Process 2018
Organism: Danio rerio
Source: FishEnrichr
Each entry lists genes annotated to a Gene Ontology biological process.

dhfr, zgc:153031, atp5if1b, mthfs, atp5if1a, ovca2 (folic acid-containing compound biosynthetic process (GO:0009396))
gls2a, glsa, glsb, si:dkey-102c8, glsl (glutamine catabolic process (GO:0006543))
th, moxd1, dbh, comtb, comta, moxd1l, th2 (dopamine metabolic process (GO:0042417))
rptor, smtlb, smtla, dnph1, supv3l1, gh1, slc44a4 (positive regulation of growth (GO:0045927))
kdelr2b, kdelr2a, rer1, kdelr3, ankrd13c (protein retention in ER lumen (GO:0006621))
taar19t, adrb1, adrb3a, adrb2a, adrb3b, adrb2b (norepinephrine-epinephrine-mediated vasodilation involved in regulation of systemic arterial blood pressure (GO:0002025))
si:dkey-9i23, aspg, si:ch211-209a2, asns, nit2, asnsd1 (asparagine metabolic process (GO:0006528))
setx, ssu72, cpsf3, pcf11, med18 (termination of RNA polymerase II transcription (GO:0006369))
endog, dffb, zgc:110269, dnase2, dnase2b, LOC103910196, fen1, dicer1 (apoptotic DNA fragmentation (GO:0006309))
shank1, pick1, si:ch1073-450f2, ephb3a, shank3b, shank3a, shank2b, ctnnd2b (dendritic spine organization (GO:0097061))
abhd2a, med14, gper1, abhd2b, nr6a1b, nr6a1a (steroid hormone mediated signaling pathway (GO:0043401))
baiap2b, baiap2l1b, baiap2l1a, baiap2l2b, baiap2a, baiap2l2a, zgc:158689 (actin crosslink formation (GO:0051764))
pink1, mief1, ppargc1a, coa8, fbxo7, ppifb, mffb, mffa (positive regulation of mitochondrion organization (GO:0010822))
wrn, pole3, brca2, xrcc5, xrcc6 (response to gamma radiation (GO:0010332))
ube2z, xiap, birc7, birc6, birc2 (inhibition of cysteine-type endopeptidase activity involved in apoptotic process (GO:1990001))
pparaa, pparab, ppardb, pparg, pparda (negative regulation of cholesterol storage (GO:0010887))
nt5c2b, nt5c2a, adss1, adss2l, adss (IMP metabolic process (GO:0046040))
kl, klb, lctla, lctlb, gba3, lct (glycosyl compound metabolic process (GO:1901657))
adcyap1a, pck1, sstr5, pck2, adcyap1b (cellular response to glucocorticoid stimulus (GO:0071385))
sun1b, si:ch211-207i1, syne1b, syne3, sun1a, si:dkey-92f12 (cytoskeletal anchoring at nuclear membrane (GO:0090286))
srp9, srp72, srp19, sec61a1b, sec61a1a, sec63, sec61b (SRP-dependent cotranslational protein targeting to membrane (GO:0006614))
samsn1a, sh3bp5lb, samsn1b, sh3bp5la, cav1, sh3bp5a, sh3bp5b (negative regulation of peptidyl-tyrosine phosphorylation (GO:0050732))
man2a2, pmm2, man2a1, man2b2, man2b1 (mannose metabolic process (GO:0006013))
gls2a, glsa, glsb, si:dkey-102c8, glsl (glutamate biosynthetic process (GO:0006537))
pdgfba, pdgfbb, pdgfaa, pdgfab, pdgfc, pdgfd (positive regulation of protein autophosphorylation (GO:0031954))
casp20, casp8l1, si:dkey-103e21, casp8, dedd, dedd2 (extrinsic apoptotic signaling pathway via death domain receptors (GO:0008625))
nedd4a, hecw2b, hecw1b, commd1, hecw2a, nedd4l (negative regulation of sodium ion transmembrane transport (GO:1902306))
mespbb, lef1, mespba, mstnb, tbx6, ripply1 (regulation of striated muscle tissue development (GO:0016202))
ephb2b, scgn, ephb2a, calb2b, calb2a, calb1 (regulation of long-term synaptic potentiation (GO:1900271))
ruvbl1, ruvbl2, pih1d1, pih1d2, nufip1 (box C/D snoRNP assembly (GO:0000492))
gart, prps1b, prps1a, prpsap1, prpsap2 (purine nucleotide biosynthetic process (GO:0006164))
il1b, tnfa, il12a, mxc, lta, ifnphi4, tlr3, ifnphi1 (response to dsRNA (GO:0043331))
parga, gmds, gfpt2, gfpt1, ugp2b, pargl, ugp2a (nucleotide-sugar metabolic process (GO:0009225))
p4ha1a, p4ha1b, zgc:152670, p4ha3, p4ha2, p4htma, ogfod1, p4htmb (peptidyl-proline hydroxylation (GO:0019511))
ripor2, spry2, spry1, spry4, kctd13, arhgap44b, si:ch211-114m9, akap12b (negative regulation of Ras protein signal transduction (GO:0046580))
helz, mov10b.2, disp2, dicer1, mov10a, nrde2 (posttranscriptional gene silencing by RNA (GO:0035194))
adcyap1a, hrh1, vipb, uts2b, uts2a, vip, adcyap1b (regulation of blood vessel diameter (GO:0097746))
plekha3, si:ch73-269m23, gltpd2b, cptp, cert1b, cert1a, plekha8, gltpb (ceramide transport (GO:0035627))
bnipl, bnip2, prune1, prune2, atcayb, atcaya (polyphosphate catabolic process (GO:0006798))
nedd9 (zgc:194282)
